Organism: Homo sapiens
Source: Gene Ontology annotations
Aspect: molecular function
Evidence codes: IEA electronic annotation; IMP mutant phenotype

Genes annotated directly (1):
- ADA: enables, IMP PMID:9361033; IEA

GO term: 2'-deoxyadenosine deaminase activity
Catalysis of the reaction: 2'-deoxyadenosine + H+ + H2O = 2'-deoxyinosine + NH4+.
Identifier: GO:0046936
Synonyms: deoxyadenosine deaminase reaction
Parent terms: is a hydrolase activity, acting on carbon-nitrogen (but not peptide) bonds, in cyclic amidines; is a deaminase activity
